# PMC7440841-NIHMS1607440-supplement-4.xlsx-Table S3E DE X DM-Supplemental Table 3E DE X DM Genes Between FOS And FOS- Cells DMPK

Organism: Homo sapiens
Source: Enrichr library Rummagene kinases
Set type: gene sets mined from supplementary tables of open-access papers
Resource: https://rummagene.com/

Genes (31):
- CACNA1E (calcium voltage-gated channel subunit alpha1 E)
- TPT1P8 (TPT1 pseudogene 8)
- SHISA7 (shisa family member 7)
- ANKRD12 (ankyrin repeat domain 12)
- CIT (citron rho-interacting serine/threonine kinase)
- CDK9 (cyclin dependent kinase 9)
- CADPS (calcium dependent secretion activator)
- MBNL1 (muscleblind like splicing regulator 1)
- TRANK1 (tetratricopeptide repeat and ankyrin repeat containing 1)
- SYNE1 (spectrin repeat containing nuclear envelope protein 1)
- CCDC88C (coiled-coil and HOOK domain protein 88C)
- KCNQ2 (potassium voltage-gated channel subfamily Q member 2)
- LMTK3 (lemur tail kinase 3)
- TET3 (tet methylcytosine dioxygenase 3)
- RPL21 (ribosomal protein L21)
- ARHGEF25 (Rho guanine nucleotide exchange factor 25)
- SLC22A17 (solute carrier family 22 member 17)
- CPNE7 (copine 7)
- KALRN (kalirin RhoGEF kinase)
- TPT1 (tumor protein, translationally-controlled 1)
- NBEA (neurobeachin)
- SYT7 (synaptotagmin 7)
- MAGI1 (membrane associated guanylate kinase, WW and PDZ domain containing 1)
- TRPC5 (transient receptor potential cation channel subfamily C member 5)
- ATP6V0A1 (ATPase H+ transporting V0 subunit a1)
- DNM1 (dynamin 1)
- DGKH (diacylglycerol kinase eta)
- SYNPO (synaptopodin)
- CHGB (chromogranin B)
- RBBP6 (RB binding protein 6, ubiquitin ligase)
- PABPN1 (poly(A) binding protein nuclear 1)

Study: PMC7440841
